Disease: spermatogenic failure 21
Species: Homo sapiens
Database: GenCC gene-disease validity submissions
Identifier: MONDO:0054725

Genes (1):
- BRDT (bromodomain testis associated): limited (unknown, Labcorp Genetics (formerly Invitae)) PMID:260154 PMID:28199965
